basomedial nucleus (accessory basal nucleus)
Homo sapiens, Harmonizome dataset Allen Brain Atlas Prenatal Human Brain Tissue Gene Expression Profiles

Set type: tissue
Association: gene-tissue associations by differential expression of gene across tissues
Measurement: gene expression by microarray

High expression (370):
ESR1 SMARCA2 GABRA6 FAM9B SUSD4 YPLR6490 COL25A1 HOXB13 KCTD15 IL17B BLTP2 ACOT2 PGPEP1L NNAT FIBCD1 SNCA BCHE FCRLB JAML COL28A1 GABRE KNG1 NCALD ZCCHC12 ACVR2A
COQ7 UCN MSL3B TACR2 GABRA3 IFNA16 POLR3K RAB40A NR2F2 ADH1A TMEFF2 ALKAL1 TRIM48 TFR2 PNPLA6 PDE2A CCL28 C1GALT1 PAGE4 MICAL2 POLE4 TBL1X PCDH11Y GRIA3 RAB3IP
NCAM2 M1AP FILIP1 PRLR STX11 WWOX NR2F1 LEP SOCS5 PEG10 SERPINB2 CDK2AP2 PWWP3B CRIP3 HNF1B AP2S1 CABP1 OR2W3 RELB PYCR3 PRMT7 FAM151B CCDC87 LOC100133315 FAM216B
RNF11 LHFPL3 TMEM54 TBL1Y ULK1 CPT1C SLC30A3 CUBN MEPE FLT3 IGSF10 CASK RAD9B POSTN ANKRD31 KLHL40 USP18 NLRP6 DACH2 ANKRD19P CDK10 ADH1C AIPL1 BHLHE22 PGAP3
LOC375196 ACOT12 KRT12 IFIT5 SAMD15 LSAMP LANCL2 AGXT2 ALCAM OLFM1 SV2B C2orf80 ZCCHC18 FBXL22 TBCB GSG1 OR10G3 NME8 FAM20B ERC1 RASAL1 NR2F1-AS1 RFPL1S CHRM3 LINC00158
CCNO OLIG3 PCDHB1 DUSP13B GPR63 APBA2 FBXW12 SLC24A4 HPCA HTR3A SLC60A1 SAE1 HOXB-AS3 RIPK2 REPS2 FREM3 ZNF215 ABCA17P TDRD3 CRYGD SNAPC5 BDH1 NEGR1 COX7B2 LAMTOR1
ACTR3C CDKL1 VRK1 KANK3 ZC2HC1B PLCB1 RSU1 ISG15 ING5 GUSBP5 ENC1 NEBL PELI3 SETD3 STK32A FRRS1L MEIOC HSD11B1L CSMD3 ING2 DMRT2 SPATA4 BLCAP SPRR2G CYP26B1
ALOX12B NOL12 SPATA42 TNNC1 ERLEC1P1 TMEM154 CPNE2 LIPI DRC11 NPTN PCDH20 THAP1 TEX264 SPON1 RABEP2 TAF6L ERG28 CMBL OTUD1 BNC1 VWC2 ARF3 MMP10 ZNF706 ZIC2
PSD3 SUOX MARCHF1 TKTL2 COL5A2 MIR7-3HG NISCH FETUB MRC1 MAP3K1 TIRAP TRIM14 PTGER4P2-CDK2AP2P2 GSTA5 WSB2 PPDPFL GNG2 WNT10B BCAR4 BMS1 CCIN SPMIP2 PROSER2 ABCC12 MC4R
ETV2 PEBP4 RSPH9 FHIP1A CALCRL USP6 IPCEF1 FBXW9 GYPE PLK5 RGS13 ALB GABRA2 RAMP2-AS1 CHLSN RRP9 GLRA3 PCDH10 COA7 FBXO15 L3MBTL1 WDR44 PSTK MAP3K5 HLA-DQB2
PPM1N AWAT2 ST6GALNAC6 CLIC3 SYN2 PLEKHG5 SGMS2 SPDYA TRIM51G TMEM272 SLC68A1 ETFB FAAP24 SIMC1 FAM209B CABLES1 CLCN4 RABL2B DENND10 SLIT3 SNX18 LOC51145 YBX2 BTN3A3 PCDH17
NLGN3 ZFYVE28 CRACD GSTA1 ZNF541 RUNDC1 PTPRE KIF1A POLR3G EVI5L CA10 PCGF3 PTER GNAL GRIA2 HTR1F OR10G4 SYT14 GBA1 ADI1 NRP2 DDA1 ENTPD6 UVSSA HMGN3-AS1
UNC45B PRRG1 FNDC1 GMDS CHRNB4 ADCY6 THSD7B CARNS1 CALM3 C14orf132 GSTA2 TRPC5 TEKT5 KLHL35 IZUMO4 RNF146 MPV17L LOC100128361 IL17RA TFAP2D ZNF837 TEX11 STAB2 ATOH7 GLYATL1P2
CDK9 GJD3 PDXP RABGGTA PFKFB2 MNT KIAA0930 HAR1A PARVA AK8 CAMK1 KLHL31 TRIM2 HOGA1 TRIM7 USP32 MESP1 LINC00937 MTF1 LOC728743 CHST8 DBIL5P NHSL2 PLP1 ADAM21
FBP2 SLC51B MAGI3 ETV1 CD300A TRIM68 DMRT1 PTPRR RAPGEFL1 SELENOM SYNDIG1 ZIM2 GOLGA1 MICAL3 GOSR2 EBNA1BP2 RXFP1 VSTM4 SST MYL7

Low expression (432):
KCTD20, MIEF1, SMIM20, PDCL3, STMP1, TRIP10, DPH6, HPS4, MYH7B, RCBTB1, IGF2, MYD88, SPOPL, ETHE1, PON1, TMC5, PDCL3P4, RANGRF, CYP2F1, NTPCR, GSTO1, NR2C1, SUGT1, GCSH, TMEM223,
TRIM61, SEC11A, LGALS13, BLOC1S5, PLP2, BLVRB, CPPED1, GUSBP11, SYT2, PMPCB, ST6GALNAC4, TMEM165, KATNA1, MYL12A, DHRS12, FAS, TDRG1, RNF141, ECRG4, MIS12, TIMMDC1, IGFBP1, CLTCL1, ST14, FASTKD2,
KY, LRRC30, SNAPC2, SYT8, C1orf220, SPSB1, CABP7, SCARA3, DANCR, MSX1, PLA1A, PSMG2, THAP10, SLC25A13, VGLL2, RNF170, ZNF232, MRPS28, CLN5, LTB, GUSBP1, OR8U9, EGFL8, NAPRT, TMEM87A,
PREX1, YBEY, NEK3, SMIM12, HR, PSMB8, RAB9BP1, KIF13B, DHFR2, CSRP1, RASSF2, APOC4, PGCKA1, LRRC18, ZNF394, STK10, EQTN, TICAM1, SOD2, LIMS1, BTC, FRMD6, ABTB1, CD151, SLC67A1,
CARMN, HAPSTR1, TMEM71, LCN2, GIN1, KIZ, OR8S1, PPP2R1B, ARSI, MMP19, DLL4, SINHCAF, HIGD2A, PDCL2, TRPV4, CCNY, CGAS, HERPUD1, ST13P4, EZR, LOC442293, MAN1C1, MOB3C, TFCP2L1, C11ORF48,
TRABD, ARHGEF3, ZBED3, NAG18, PMEPA1, LRRFIP2, FANCE, LTBP2, FASTKD1, PCSK9, EVA1B, NRM, KCTD14, DEFB114, APPBP2, APOL6, RNASE1, HSD17B8, TMLHE, CREB3L3, SIRPB1, WAS, TRARG1, AFAP1-AS1, GPX4,
MNAT1, ZSWIM7, JPT2, H2AZ1, ZNF321P, PHC1, POMP, SRRM5, EDN3, GJC3, EVC2, ZBTB20-AS1, CYTL1, TNFSF13, ECI2, NME3, PATL2, SLC16A5, TBX18, IFT25, TLE3, KRT8P41, C9orf153, IL3RA, TRIM63,
NCF1, FAM225A, P2RY6, LRG1, DAPP1, ANKRD22, PRDX6, ASAP1, PLEKHG4, SMA4, MPPED2, LILRB3, PRTG, LINC00654, TMEM216, MMP11, HLA-DQA1, FLVCR2, LY6S-AS1, LOC645752, P2RX3, ZNF775, ABCA7, BAG1, SH2D7,
ERMN, PRSS27, CFLAR, CEP350, MSX2, SLC39A4, ALPK3, BICC1, ESD, DNALI1, ZDHHC15, ITGB7, DKK4, ASPDH, RPP40, TMEM147, CTLA4, MYBPHL, VAV2, TMEM79, KLK11, TGIF2LX, APOBEC3D, CCL18, ARL11,
CHMP4C, FLNB, SLC2A10, CXCR2, CLCN6, GCSAM, SLC6A20, FCN1, IMMP2L, ACAA2, SIK1, SRARP, AFF1, FKBP5, EPB41L4A, ARSA, FAP, SRP14P1, COX15, NABP2, ZNF823, SLC49A3, NXPH4, HRC, POM121L1P,
GPX1P1, NAIP, RPP25L, STAT5B, LYPD6, ALPK2, CDH11, SIK2, IL18, BET1L, ODAM, LCA5L, CHST12, ABCB11, OARD1, SHLD2, PNPLA7, NKG7, FCGR3B, GUSBP2, LOC441528, XAB2, SPMIP4, PHB2, HIPK4,
FNDC11, MASP1, STC2, GIMAP1, CBLN1, MSRB2, POU2AF1, RBPJP6, TPR, VPS36, CIITA, KRTAP4-3, KRTAP9-2, PGPEP1, CHMP3, NYNRIN, CLDN3, SYNE3, GGT1, GDI2, JMJD6, FABP5P3, M6PR, ORMDL2, KIAA0319L,
DHRS4-AS1, MYO7A, PARD6G, ATP7B, ST7-AS1, GADD45A, HSD17B2, TRGV5, BACE2, POU2F3, PTPMT1, CIMIP2C, ARID5A, GSTM2P1, DNAH12, LOC100130691, LOC256374, RASL11B, ADAMTSL4, ASAP3, ENKD1, EPHB4, SIRPD, DELEC1, FER1L6-AS2,
MSRB1, SERPINA5, SMAGP, CALHM3, RAD23B, TIMM9, GRAP, POPDC3, FRMD4A, LAGE3, FMOD, ALDH1B1, LIMS3, ANXA8, ATP6V0A2, DEPTOR, ZNF395, DAND5, LIPG, S100A14, MSGN1, GGTLC2, CLRN1, OR8A1, ZNF662,
CCL17, FBXL4, MRO, NSMCE2, CABS1, ADGRF5P2, MAP3K11, LOC393078, AOPEP, HLA-H, PLXNB3, MRPL33, KHNYN, GARIN1A, MIF4GD, KREMEN1, RPL11, PTF1A, LINC01002, TENT5C, GPR20, UPK2, GPX7, PIK3IP1, TMPRSS4,
CHRNA2, PDSS1, CEACAM1, CXCL1, HMGA2, RAB17, PIK3CG, SPNS2, DHRSX, IL5RA, SIGLEC11, CTNNA3, LARP7, REG4, BHLHE40, ANGPTL7, PRCP, GPX3, CFL2, PP12613, GPR149, FNTA, ARFIP1, DPP7, LY6G6D,
MTX3, SPRED3, CD3D, HES7, SORL1, MFRP, FGF5, NSUN5P1, TMEM235, OR6C65, NCF4, OR51D1, PAXIP1-AS2, TMEM236, CASC2, UGT2B17, RMDN1, SHOX2, CDH26, COL4A1, IFTAP, MYL9, FANCC, PMAIP1, CUTALP,
DHH, RBP1, HOXA2, RAMP3, GLB1L2, CSN3, ADGB
